Organism: Homo sapiens
Source: GenCC gene-disease validity submissions

Genes (1):
- SCN1B (sodium voltage-gated channel beta subunit 1): limited (unknown, Labcorp Genetics (formerly Invitae)) PMID:19808477 PMID:24055113

Disease: atrial fibrillation, familial, 13
Identifier: MONDO:0014155
